# G protein-coupled receptor signaling pathway

Organism: Caenorhabditis elegans
Source: Gene Ontology annotations
Aspect: biological process
Evidence codes: IBA biological aspect of ancestor; IC inferred by curator; IDA direct assay; IEA electronic annotation; IGI genetic interaction; IMP mutant phenotype; ISM sequence model; ISS sequence or structural similarity; NAS non-traceable author statement; TAS traceable author statement

The series of molecular signals initiated by a ligand binding to its receptor, in which the activated receptor promotes the exchange of GDP for GTP on the alpha-subunit of an associated heterotrimeric G-protein complex. The GTP-bound activated alpha-G-protein then dissociates from the beta- and gamma-subunits to further transmit the signal within the cell. The pathway begins with receptor-ligand interaction, and ends with regulation of a downstream cellular process. The pathway can start from the plasma membrane, Golgi or nuclear membrane.

Genes annotated directly (27):
- daf-37 (G-protein coupled receptor daf-37): involved in, IGI with daf-38 PMID:22665789; IMP PMID:22665789; IEA
- str-3 (Serpentine receptor class r-10): involved in, IBA; ISS PMID:9590179
- gar-3 (Muscarinic acetylcholine receptor gar-3): involved in, IMP PMID:18614679; IEA
- flp-2 (SPREPIRF-amide): involved in, IMP PMID:15809090; IMP PMID:24533288
- srbc-66 (Serpentine Receptor, class BC (Class B-like)): involved in, IDA PMID:19797623; IBA
- seb-3 (G_PROTEIN_RECEP_F2_4 domain-containing protein): involved in, IEA; ISS PMID:22853648
- goa-1 (Guanine nucleotide-binding protein G(o) subunit alpha): involved in, IDA PMID:17087737; IGI with gar-2 PMID:18614679; IMP PMID:18614679; IEA
- gbb-2 (Gamma-aminobutyric acid type B receptor subunit 2): involved in, IMP PMID:18614679; NAS PMID:18614679; IEA
- srx-97 (7TM GPCR serpentine receptor class x (Srx) domain-containing protein): involved in, IC PMID:33397797
- dop-4 (Dopamine receptor 4): involved in, TAS PMID:16001968; IEA
- frpr-18 (FMRFamide peptide receptor frpr-18): involved in, IMP PMID:15809090; IMP PMID:24533288; IEA
- gbb-1 (G-protein coupled receptors family 3 profile domain-containing protein;Gamma-aminobutyric acid type B receptor subunit 1): involved in, IMP PMID:18614679; NAS PMID:18614679; IEA
- str-2 (Serpentine receptor class r-10): involved in, IBA; ISS PMID:10571181
- srh-234 (Serpentine Receptor, class H): involved in, ISS
- gpc-1 (Guanine nucleotide-binding protein subunit gamma): involved in, IEA; IBA; ISS PMID:11867526
- gpa-2 (Guanine nucleotide-binding protein alpha-2 subunit): involved in, IGI with gpa-3 PMID:25303524; IMP PMID:25303524; IEA
- gpa-11 (Guanine nucleotide-binding protein alpha-11 subunit): involved in, IEA; ISS PMID:10192394
- acy-4 (adenylate cyclase): involved in, ISS PMID:16624912
- srbc-64 (Serpentine Receptor, class BC (Class B-like)): involved in, IDA PMID:19797623; IBA
- dop-3 (Dopamine receptor 3): involved in, TAS PMID:15378064; IEA
- srsx-3 (G-protein coupled receptors family 1 profile domain-containing protein): involved in, IEA; ISM PMID:15620651
- gar-2 (G-protein coupled receptors family 1 profile domain-containing protein;Muscarinic acetylcholine receptor gar-2): involved in, IDA PMID:11032868; IGI with goa-1 PMID:18614679; IMP PMID:18614679; IEA
- odr-10 (Serpentine receptor class r-10): involved in, IDA PMID:9342380; IBA; ISM PMID:8601313
- daf-38 (G-protein coupled receptor daf-38): involved in, IGI with daf-37 PMID:22665789; IMP PMID:22665789; IEA
- gpa-3 (Guanine nucleotide-binding protein alpha-3 subunit): involved in, IGI with gpa-2 PMID:25303524; IMP PMID:25303524; IEA
- egl-47 (putative G-protein coupled receptor egl-47): involved in, IGI with goa-1 PMID:15456826; ISS PMID:15456826
- lite-1 (High-energy light unresponsive protein 1): involved in, NAS PMID:18687026

Genes annotated directly: involved in, IEA (452):
frpr-17, dmsr-9, srw-60, srw-24, npr-24, gpa-1, srsx-30, eat-16, srx-65, T04F8.2, srw-79, srx-96, sra-12, srw-115, srx-42, srx-9, frpr-4, srw-143, srxa-18, npr-38, srw-56, srsx-27, srw-144, srsx-5, ckr-1,
C09F12.3, srw-124, npr-12, srxa-15, npr-21, srw-40, Y37E11AL.1, srw-111, Y40B10A.5, srw-29, srx-6, srw-134, srw-20, srw-6, srw-57, gnrr-6, srv-16, ser-7, mgl-2, srsx-35, lat-2, dop-2, F13H6.5, srb-19, ZK418.6,
srx-134, srsx-21, srw-39, fshr-1, srw-59, C24A8.6, mgl-1, srw-109, sra-29, gpa-8, dmsr-13, T27C5.10, dmsr-12, srx-50, frpr-9, srx-16, srsx-37, srw-23, C02F5.13, gpr-158, dop-6, ZC196.9, srw-22, srw-84, srw-130,
srw-90, dop-1, gpa-6, ntr-2, npr-41, srw-140, F35H10.10, R13H7.2, F41H8.1, srx-58, srx-33, nmur-1, srw-48, srw-12, ser-2, R11F4.2, frpr-15, sra-32, C29F9.8, dmsr-16, sra-1, srsx-13, gpa-9, srw-83, F36D4.4,
srx-36, dmsr-15, srw-44, srw-98, C54D10.5, npr-23, srw-127, W10C4.1, gnrr-2, srw-120, srx-67, ser-5, srw-119, srw-94, sra-3, srx-47, sra-17, srw-62, K03H6.1, sra-6, F57B1.1, npr-13, srd-49, srw-33, H09F14.1,
Y75B12B.10, T09E8.4, srw-141, octr-1, D1014.2, frpr-6, sra-35, srsx-26, AH9.4, srsx-33, srw-19, T26H8.4, sra-9, srsx-9, npr-27, F20A1.2, srx-13, srsx-39, srw-91, F52D10.4, srb-18, gpa-4, gsa-1, srsx-10, srw-15,
srx-64, frpr-8, srw-145, srw-41, gpa-16, srw-1, sra-21, B0563.6, srw-108, ser-3, sra-7, srx-86, zzz-1, srsy-1, srw-21, srw-73, gpa-15, srw-32, npr-5, sra-22, srx-7, frpr-7, srx-4, srw-101, srw-87,
pdfr-1, srw-103, srb-16, sra-14, aex-2, C25F9.13, srv-24, C39B10.1, srw-43, srw-2, srw-54, srw-121, srsx-28, srw-139, npr-40, sra-4, srx-87, srsx-15, srsx-29, npr-2, srx-92, srw-88, srw-123, sra-23, sra-31,
srx-8, npr-10, srx-88, srv-22, srw-71, srsx-14, srsx-32, npr-7, ZK1307.7, srsx-12, srx-63, srx-18, srw-38, tyra-3, srx-5, npr-19, sra-10, Y41D4B.24, srw-122, tmem-145, gpa-18, bath-37, sra-18, sra-25, tyra-2,
odr-3, srsx-8, T02D1.4, srx-26, fmi-1, srw-113, frpr-5, sra-30, frpr-21, R02D5.6, tkr-3, srx-85, B0244.16, Y57A10C.8, srv-25, srw-99, srx-59, gar-1, Y66D12A.21, srw-11, frpr-10, srw-14, C17H11.1, srv-30, srv-31,
srsx-19, srw-66, srv-13, gpa-13, srw-100, npr-14, srw-36, srw-69, ckr-2, srw-112, K03H6.5, srw-142, srw-76, aexr-1, srsx-17, srw-102, W05H5.1, ser-6, srxa-14, srw-42, C04C3.6, srsx-1, ZK418.7, gpa-12, srx-39,
ZK863.1, frpr-14, gpa-7, srv-26, F49E11.2, srx-62, srw-26, frpr-12, srx-1, srw-63, npr-1, ZC266.1, srd-15, npr-43, dop-5, srw-31, gpa-5, npr-45, srx-38, T22C8.1, nmur-2, srw-35, C47E8.3, F56A11.4, npr-35,
srw-13, srsx-11, srv-34, srx-3, srw-9, M01G12.16, glb-33, sra-13, T11F9.1, F09C6.16, srsx-18, dmsr-11, C30G7.5, R07D5.2, tag-89, sra-26, sra-34, srw-4, srv-32, srx-21, srw-51, M03F8.7, srw-135, aexr-3, srw-133,
srtx-1, srsx-16, srx-12, srw-17, gnrr-3, srw-138, F38E1.6, mgl-3, srsx-38, tkr-1, aexr-2, gnrr-7, dmsr-14, srsx-7, Y40C5A.4, ops-1, srv-29, AH9.1, B0244.15, srx-90, B0034.5, srsx-36, sra-36, srx-34, npr-22,
gnrr-5, F57B1.9, F21C10.9, T26H8.5, sra-27, npr-28, srx-73, srw-107, sra-2, srx-60, dhrr-1, Y70C5A.4, B0244.17, sra-11, srd-11, srv-21, srv-28, srv-27, srw-72, tkr-2, npr-32, npr-6, F54E2.9, npr-16, srw-53,
npr-18, npr-26, srw-68, srsx-31, sra-33, srw-136, frpr-13, srw-117, gpa-10, npr-17, dmsr-10, Y55H10A.2, srx-93, srw-129, sra-20, srsx-2, srw-3, frpr-2, Y62H9A.10, srw-97, C54E10.3, lat-1, srw-55, sqr-1, frpr-16,
frpr-19, srw-118, F40A3.7, dcar-1, trhr-1, frpr-11, F54E4.2, gpa-17, srxa-16, srsx-22, srx-43, npr-44, gpa-14, srw-67, srsx-25, srx-68, srw-61, npr-8, srsx-6, srx-56, sra-28, srx-66, srx-51, srw-34, srw-8,
srw-16, srw-89, npr-39, C30A5.10, srx-48, srw-77, srx-54, srw-10, C34B4.5, sra-8, srw-82, npr-11, srsx-24, srx-24, srw-95, srw-137, C41D11.9, ntr-1, C50H11.13, srw-85, sra-24, frpr-1, F16C3.1, srw-7, srd-16,
fbxa-199, frpr-3

Genes annotated directly: involved in, IEA; IBA (36):
nmur-3, dmsr-3, dmsr-8, egl-10, dmsr-6, npr-31, ZK813.5, dmsr-4, npr-3, npr-25, npr-30, npr-36, egl-6, K01A12.3, npr-20, npr-15, dmsr-2, npr-29, npr-9, ador-1, sprr-1, ZK721.4, gpc-2, sphr-1, gnrr-4,
dmsr-1, sro-1, sprr-2, npr-34, F57C9.6, pcdr-1, npr-33, dmsr-7, npr-4, npr-42, gnrr-1

Genes annotated directly: involved in, IBA (189):
C03H5.7, C03H5.9, C06B3.1, C55A1.1, F10A3.12, F55D10.4, F59A1.15, gpb-1, grk-2, gtr-1, K01A6.6, K05D4.9, K10C9.4, plc-1, R10E8.5, rhgf-1, ric-8, rsbp-1, srbc-50, srbc-51, srbc-54, srbc-55, srbc-56, srbc-58, srbc-59,
srbc-60, srbc-61, srbc-62, srbc-63, srbc-65, srbc-67, srbc-70, srbc-71, srbc-75, srbc-76, srbc-77, srbc-78, srbc-79, srbc-81, srbc-82, srbc-83, srbc-84, str-1, str-101, str-102, str-103, str-106, str-108, str-109, str-111,
str-112, str-113, str-115, str-116, str-118, str-119, str-120, str-121, str-123, str-124, str-125, str-129, str-130, str-131, str-134, str-135, str-138, str-139, str-140, str-141, str-143, str-144, str-145, str-146, str-148,
str-149, str-150, str-151, str-153, str-154, str-155, str-156, str-158, str-159, str-160, str-161, str-162, str-163, str-164, str-165, str-166, str-168, str-169, str-170, str-171, str-172, str-173, str-174, str-175, str-177,
str-178, str-180, str-181, str-182, str-185, str-187, str-188, str-190, str-193, str-196, str-198, str-199, str-200, str-204, str-205, str-206, str-207, str-208, str-209, str-211, str-214, str-217, str-220, str-221, str-222,
str-225, str-226, str-227, str-228, str-229, str-230, str-231, str-232, str-233, str-236, str-238, str-240, str-243, str-244, str-245, str-246, str-247, str-248, str-249, str-250, str-252, str-253, str-254, str-255, str-256,
str-257, str-258, str-260, str-261, str-262, str-263, str-264, str-267, str-268, str-77, str-78, str-79, str-81, str-82, str-83, str-84, str-85, str-86, str-87, str-88, str-89, str-90, str-92, str-93, str-94,
str-96, str-97, str-99, T06C12.11, tpra-1, W08G11.5, Y19D10A.1, Y19D10A.17, Y19D10A.2, Y37H2C.4, Y45G12C.10, Y45G12C.6, Y6E2A.1, Y9C9A.5

Genes annotated directly: involved in, IBA; IEA (8):
sprr-3, srbc-49, str-136, srbc-48, dmsr-5, srbc-57, srbc-68, str-114

Complexes and other annotated entities (2):
- GABA-B receptor complex: involved in, NAS PMID:18614679
- Glycoprotein hormone receptor complex, GPA2-GPB5 variant: involved in, IDA PMID:37409228

Further genes annotated to more specific terms (50):
- npr-37 (G_PROTEIN_RECEP_F1_2 domain-containing protein)
- itr-1 (Inositol 1,4,5-trisphosphate receptor itr-1)
- dkf-1 (Serine/threonine-protein kinase dkf-1)
- capa-1 (LYMARV-amide)
- pdf-1 (Pigment dispersing factor homolog pdf-1)
- flp-3 (TPLGTMRF-amide)
- egl-8 (1-phosphatidylinositol 4,5-bisphosphate phosphodiesterase;1-phosphatidylinositol 4,5-bisphosphate phosphodiesterase beta egl-8;Phosphoinositide phospholipase C)
- flp-14 (KHEYLRF-amide 4)
- flp-11 (SPLDEEDFAPESPLQ-amide)
- flp-6 (QQDSEVEREMM)
- dgk-4 (Diacylglycerol kinase)
- ins-39 (INSulin related)
- dgk-3 (putative diacylglycerol kinase 3)
- sbt-1 (Neuroendocrine protein 7B2)
- gpb-2 (Guanine nucleotide-binding protein subunit beta-2)
- F47F2.1 (cAMP-dependent protein kinase, catalytic subunit-like)
- nlp-40 (Peptide P4)
- acy-3 (adenylate cyclase)
- dgk-1 (Diacylglycerol kinase)
- kqt-3 (Potassium voltage-gated channel subfamily KQT member 1)
- exc-12 (Protein PNS1)
- tax-2 (Cyclic nucleotide-binding domain-containing protein)
- flp-8 (FMRF-Like Peptide)
- nlp-12 (Neuropeptide-Like Protein)
- kin-1 (cAMP-dependent protein kinase catalytic subunit)
- flp-1 (SQPNFLRF-amide)
- dgk-5 (Diacylglycerol kinase;Putative diacylglycerol kinase K06A1.6)
- flp-5 (GAKFIRF-amide)
- kin-2 (cAMP-dependent protein kinase regulatory subunit)
- acy-1 (adenylate cyclase)
- flp-18 (SVPGVLRF-amide 3)
- flp-4 (FMRF-Like Peptide)
- acy-2 (adenylate cyclase)
- pkc-1 (Protein kinase C;Protein kinase C-like 1B)
- kqt-1 (Potassium voltage-gated channel subfamily KQT member 5)
- dgk-2 (DAGKc domain-containing protein;Diacylglycerol kinase)
- pde-4 (Phosphodiesterase;putative 3',5'-cyclic-AMP phosphodiesterase pde-4)
- pdf-2 (Pigment dispersing factor homolog pdf-2)
- flp-22 (SPSAKWMRF-amide 3)
- flp-16 (GQTFVRF-amide)
- tax-4 (Cyclic nucleotide-gated channel)
- C34B4.3 (G_PROTEIN_RECEP_F1_2 domain-containing protein)
- R13H4.7 (G_PROTEIN_RECEP_F1_2 domain-containing protein)
- flp-13 (SPSAVPLIRF-amide)
- flp-17 (FMRF-Like Peptide)
- dkf-2 (Serine/threonine-protein kinase dkf-2)
- flp-7 (TPMQRSSMVRF-amide 2)
- flp-25 (FMRF-Like Peptide)
- flp-21 (GLGPRPLRF-amide)
- flp-9 (KPSFVRF-amide 2)

Identifier: GO:0007186
Synonyms: G protein coupled receptor protein signaling pathway; G protein coupled receptor protein signalling pathway; G-protein coupled receptor protein signal transduction; G-protein coupled receptor protein signaling pathway; G-protein coupled receptor signalling pathway; G-protein-coupled receptor protein signalling pathway
Parent terms: is a signal transduction
Child terms with annotated genes: G protein-coupled receptor signaling pathway, coupled to cyclic nucleotide second messenger (16); adenylate cyclase-modulating G protein-coupled receptor signaling pathway (53); phospholipase C-activating G protein-coupled receptor signaling pathway (11); octopamine or tyramine signaling pathway (4); G protein-coupled dopamine receptor signaling pathway (14); G protein-coupled acetylcholine receptor signaling pathway (7); G protein-coupled glutamate receptor signaling pathway (5); tachykinin receptor signaling pathway (2); neuropeptide signaling pathway (80); phospholipase C-inhibiting G protein-coupled receptor signaling pathway (1); G protein-coupled purinergic receptor signaling pathway (5); adrenergic receptor signaling pathway (3); G protein-coupled serotonin receptor signaling pathway (8)
